Gene list: Mitochondrial fatty acid beta-oxidation
Species: Homo sapiens
Database: Enrichr library BioPlanet 2019
Set type: genes taking part in a curated pathway
Resource: https://tripod.nih.gov/bioplanet/

Genes (23):
ACADL, ACADM, ACADS, ACADVL, ACSL1, ACSL3, ACSL4, CPT1A, CPT2, DECR1, ECHS1, ECI1, EHHADH, HADH, HADHA, HADHB, MCEE, MMUT, PCCA, PCCB, PECR, SCP2, SLC25A20
